mmu-miR-693-3p
Mus musculus, DIANA-TarBase v9

Targets supported by HITS-CLIP (6):
Trio, Sart1, Notch1, Coxfa4, Senp7, Celf2
